microRNA set: large ribosomal subunit rRNA binding (GO:0070180)
Species: Mus musculus
Database: miEAA, GO Annotations indirect mature

microRNAs (15):
mmu-miR-1192, mmu-miR-1897-3p, mmu-miR-24-3p, mmu-miR-290a-5p, mmu-miR-292a-5p, mmu-miR-3082-5p, mmu-miR-3087-3p, mmu-miR-3090-3p, mmu-miR-3470b, mmu-miR-466g, mmu-miR-484, mmu-miR-495-3p, mmu-miR-509-5p, mmu-miR-5123, mmu-miR-665-3p
